Organism: Homo sapiens
Source: Human Phenotype Ontology gene annotations

Genes with this phenotype in their diseases (1):
- GALT (galactose-1-phosphate uridylyltransferase): classic galactosemia (OMIM:230400)

Phenotype: Increased level of galactitol in red blood cells
An increase in the level of galactitol in the red blood cells.
Identifier: HP:0410064
Synonyms: Increased level of galactitol in erythrocytes
Parent terms: is a Abnormal circulating carbohydrate concentration
